Organism: Mus musculus
Source: Gene Ontology annotations
Aspect: biological process
Evidence codes: IEA electronic annotation; ISO sequence orthology; ISS sequence or structural similarity

Genes annotated directly (1):
- Bmp4 (bone morphogenetic protein 4): involved in, ISS; IEA; ISO

GO term: negative regulation of mesenchymal cell proliferation involved in ureter development
Any process that decreases the frequency, rate or extent of mesenchymal cell proliferation that contributes to the progression of the ureter gland over time. A mesenchymal cell is a cell that normally gives rise to other cells that are organized as three-dimensional masses, rather than sheets.
Identifier: GO:0072200
Parent terms: is a negative regulation of developmental process; is a negative regulation of multicellular organismal process; is a negative regulation of mesenchymal cell proliferation
Regulates: negatively regulates mesenchymal cell proliferation involved in ureter development
